UDP-α-D-glucuronate biosynthesis (from UDP-glucose)
Homo sapiens, Biocyc, Enrichment Map gene sets

Identifier: PWY-7346

Genes (1):
UGDH
